Organism: Rattus norvegicus
Source: Rat Genome Database disease ontology annotations
Evidence codes: ISO sequence orthology; ISS sequence or structural similarity

Genes annotated directly (3):
- Elp4 (elongator acetyltransferase complex subunit 4): ISO from ClinVar
- Pax6 (paired box 6): ISO from OMIM; ISO from ClinVar PMID:10234503; ISS from MouseDO
- Wt1 (WT1 transcription factor): ISO from ClinVar PMID:11182928

Disease: aniridia 1
An aniridia that has material basis in heterozygous mutation in the PAX6 gene on chromosome 11p13. Additional ocular anomalies are also common.
Identifier: DOID:0070532
Synonyms: AN1; cataracts, congenital, with late-onset corneal dystrophy
Parent terms: is a autosomal dominant disease; is a aniridia; is a corneal dystrophy; is a cataract
